Disease: genetic disease (part 5 of 9)
Species: Homo sapiens
Database: Rat Genome Database disease ontology annotations
Description: A disease that has material basis in genetic variations in the human genome.
Identifier: DOID:630
Synonyms: genetic diseases; Genetic Disorder; genetic disorders; Hereditary Disease; Hereditary Diseases; HEREDITARY DISORDER
Parent terms: is a Congenital, Hereditary, and Neonatal Diseases and Abnormalities
Child terms with annotated genes: desquamative interstitial pneumonia (1); monogenic disease (4924); hereditary lymphedema (20); telomere biology disorder (1); progressive familial intrahepatic cholestasis (14); chromosomal disease (394); adrenocorticotropic hormone deficiency (2); familial hypertrophic cardiomyopathy (96); polygenic disease (148); Cenani-Lenz syndactyly syndrome (1); advanced sleep phase syndrome 3 (1); age related macular degeneration 8 (1); frontotemporal dementia and/or amyotrophic lateral sclerosis 3 (1); frontotemporal dementia and/or amyotrophic lateral sclerosis 4 (2); atrial heart septal defect 3 (1); atrial heart septal defect 4 (1); cataract 27 (2); brachydactyly type B1 (1); brachydactyly type E1 (2); brachydactyly type B2 (1); brachydactyly type E2 (1); brachydactyly type A1C (1); brachydactyly type A1D (1); thalassemia (147); primary hypertrophic osteoarthropathy (3); Marfan syndrome (100); Kallmann syndrome (12); inherited metabolic disorder (3021); BOCKENHEIMER SYNDROME (1); Nervous System Heredodegenerative Disorders (1214); Familial Dysalbuminemic Hyperthyroxinemia (1); Hereditary Eye Diseases (639); Aquaporin 1 Deficiency (1); Familial Hemophagocytic Lymphohistiocytoses (9); Familial Mixed Cryoglobulinemia (1); Sacral Agenesis with Vertebral Anomalies (1); Laminopathies (50); Congenital Hepatic Fibrosis (5); Nonimmune Chronic Idiopathic Neutropenia, Adult (2); Hereditary Neoplastic Syndromes (617); Genetic Skin Diseases (737); Familial Cirrhosis (1); Dwarfism (858); Congenital Pain Insensitivity (21)
Further genes annotated only to more specific terms: 3870
Evidence codes: EXP inferred from experiment; IAGP association of genotype and phenotype; ISO sequence orthology

Genes annotated directly, continued:
- EIF2B1: IAGP from ClinVar; IAGP from ClinVar PMID:25741868
- MTM1: IAGP from ClinVar; IAGP from ClinVar PMID:28492532
- NFKB1: IAGP from ClinVar; IAGP from ClinVar PMID:25741868; IAGP from ClinVar PMID:28492532
- GNB4: IAGP from ClinVar; IAGP from ClinVar PMID:25741868; IAGP from ClinVar PMID:28492532
- BMP2 (bone morphogenetic protein 2): IAGP from ClinVar; IAGP from ClinVar PMID:28492532
- HNRNPR: IAGP from ClinVar; IAGP from ClinVar PMID:28492532
- CAMTA1: IAGP from ClinVar; IAGP from ClinVar PMID:22693284; IAGP from ClinVar PMID:25741868; 2 more
- IL21R: IAGP from ClinVar; IAGP from ClinVar PMID:22235133; IAGP from ClinVar PMID:25741868; 1 more
- PEX3: IAGP from ClinVar; IAGP from ClinVar PMID:28492532
- IRAK4: IAGP from ClinVar; IAGP from ClinVar PMID:28492532
- TACO1: IAGP from ClinVar; IAGP from ClinVar PMID:25741868
- SMARCA2: IAGP from ClinVar; IAGP from ClinVar PMID:18414213; IAGP from ClinVar PMID:25533962; 3 more
- REN (renin): IAGP from ClinVar; IAGP from ClinVar PMID:25741868; IAGP from ClinVar PMID:28492532
- DNAL1: IAGP from ClinVar; IAGP from ClinVar PMID:25741868; IAGP from ClinVar PMID:28492532
- IPO8: IAGP from ClinVar; IAGP from ClinVar PMID:25741868; IAGP from ClinVar PMID:28492532
- PLA2G6: IAGP from ClinVar; IAGP from ClinVar PMID:16783378; IAGP from ClinVar PMID:18414213; 4 more
- ILDR1: IAGP from ClinVar; IAGP from ClinVar PMID:24033266; IAGP from ClinVar PMID:25741868; 1 more
- GFAP: IAGP from ClinVar; IAGP from ClinVar PMID:17576681; IAGP from ClinVar PMID:21756903; 3 more
- PIK3R2 (phosphoinositide-3-kinase regulatory subunit 2): IAGP from ClinVar; IAGP from ClinVar PMID:28492532; IAGP from ClinVar PMID:39434542
- PGK1: IAGP from ClinVar; IAGP from ClinVar PMID:25741868
- TYK2: IAGP from ClinVar; IAGP from ClinVar PMID:25741868; IAGP from ClinVar PMID:28492532
- PRDX1: IAGP from ClinVar; IAGP from ClinVar PMID:28492532
- FAM161A: IAGP from ClinVar; IAGP from ClinVar PMID:25741868; IAGP from ClinVar PMID:28492532
- FANCI: IAGP from ClinVar; IAGP from ClinVar PMID:25741868; IAGP from ClinVar PMID:28492532
- NDRG1: IAGP from ClinVar; IAGP from ClinVar PMID:12872253; IAGP from ClinVar PMID:25741868; 1 more
- RBCK1: IAGP from ClinVar; IAGP from ClinVar PMID:23104095; IAGP from ClinVar PMID:25741868; 1 more
- BMPR1B: IAGP from ClinVar; IAGP from ClinVar PMID:25741868; IAGP from ClinVar PMID:28492532
- PRDM6: IAGP from ClinVar; IAGP from ClinVar PMID:25741868
- MYH14: IAGP from ClinVar; IAGP from ClinVar PMID:24033266; IAGP from ClinVar PMID:25741868; 2 more
- ATP2A1: IAGP from ClinVar; IAGP from ClinVar PMID:25741868; IAGP from ClinVar PMID:26467025; 1 more
- SLC35A2: IAGP from ClinVar; IAGP from ClinVar PMID:25741868; IAGP from ClinVar PMID:28492532
- BCKDHA: IAGP from ClinVar; IAGP from ClinVar PMID:25741868; IAGP from ClinVar PMID:28492532
- PRPH2: IAGP from ClinVar; IAGP from ClinVar PMID:25741868; IAGP from ClinVar PMID:28492532
- STRC: IAGP from ClinVar; IAGP from ClinVar PMID:25741868
- ISCA2: IAGP from ClinVar; IAGP from ClinVar PMID:28492532
- CEP55 (centrosomal protein 55): IAGP from ClinVar; IAGP from ClinVar PMID:16198290; IAGP from ClinVar PMID:25741868; 1 more
- CAPN3: IAGP from ClinVar; IAGP from ClinVar PMID:10330340; IAGP from ClinVar PMID:25741868; 2 more
- B4GALT1: IAGP from ClinVar; IAGP from ClinVar PMID:25741868; IAGP from ClinVar PMID:28492532
- GRIP1: IAGP from ClinVar; IAGP from ClinVar PMID:25741868; IAGP from ClinVar PMID:28492532
- VPS53: IAGP from ClinVar; IAGP from ClinVar PMID:25741868; IAGP from ClinVar PMID:28492532; 1 more
- HSPB8: IAGP from ClinVar; IAGP from ClinVar PMID:17344846; IAGP from ClinVar PMID:25741868; 1 more
- ZDHHC9: IAGP from ClinVar; IAGP from ClinVar PMID:24357419; IAGP from ClinVar PMID:28492532
- LRP2: IAGP from ClinVar; IAGP from ClinVar PMID:17632512; IAGP from ClinVar PMID:20359920; 3 more
- STRADA: IAGP from ClinVar; IAGP from ClinVar PMID:28492532
- SCN1A: IAGP from ClinVar; IAGP from ClinVar PMID:11254444; IAGP from ClinVar PMID:11254445; 20 more
- POLR1C: IAGP from ClinVar; IAGP from ClinVar PMID:17576681; IAGP from ClinVar PMID:21131976; 2 more
- ALDH5A1: IAGP from ClinVar; IAGP from ClinVar PMID:11243727; IAGP from ClinVar PMID:14635103; 2 more
- MEFV: IAGP from ClinVar; IAGP from ClinVar PMID:10090880; IAGP from ClinVar PMID:10364520; 6 more
- XPA: IAGP from ClinVar; IAGP from ClinVar PMID:25741868; IAGP from ClinVar PMID:26743599
- CHST6: IAGP from ClinVar; IAGP from ClinVar PMID:28492532
- SLC1A2: IAGP from ClinVar; IAGP from ClinVar PMID:28492532
- DNM2: IAGP from ClinVar; IAGP from ClinVar PMID:17636067; IAGP from ClinVar PMID:18414213; 4 more
- GORAB: IAGP from ClinVar; IAGP from ClinVar PMID:18997784; IAGP from ClinVar PMID:25741868
- TRMT10A: IAGP from ClinVar; IAGP from ClinVar PMID:24204302; IAGP from ClinVar PMID:28492532
- SDCCAG8: IAGP from ClinVar; IAGP from ClinVar PMID:20835237; IAGP from ClinVar PMID:25741868; 1 more
- NSUN2: IAGP from ClinVar; IAGP from ClinVar PMID:22541559; IAGP from ClinVar PMID:25741868; 1 more
- PNPLA8: IAGP from ClinVar; IAGP from ClinVar PMID:25741868; IAGP from ClinVar PMID:28492532
- BRPF1: IAGP from ClinVar; IAGP from ClinVar PMID:25741868; IAGP from ClinVar PMID:25954003; 1 more
- AKT3: IAGP from ClinVar; IAGP from ClinVar PMID:28492532
- FLNA: IAGP from ClinVar; IAGP from ClinVar PMID:26404489; IAGP from ClinVar PMID:28492532
- CEP57: IAGP from ClinVar; IAGP from ClinVar PMID:25741868; IAGP from ClinVar PMID:28492532
- SALL4: IAGP from ClinVar; IAGP from ClinVar PMID:25741868; IAGP from ClinVar PMID:28492532
- U2AF2: IAGP from ClinVar; IAGP from ClinVar PMID:25741868; IAGP from ClinVar PMID:37962958
- PLG: IAGP from ClinVar; IAGP from ClinVar PMID:25741868; IAGP from ClinVar PMID:28492532
- IRX5: IAGP from ClinVar; IAGP from ClinVar PMID:28492532
- PHKA1 (phosphorylase kinase regulatory subunit alpha 1): IAGP from ClinVar; IAGP from ClinVar PMID:25741868; IAGP from ClinVar PMID:28492532
- DGAT1: IAGP from ClinVar; IAGP from ClinVar PMID:23114594; IAGP from ClinVar PMID:28492532
- ADCY6: IAGP from ClinVar; IAGP from ClinVar PMID:25741868
- TRPM4: IAGP from ClinVar PMID:21887725; IAGP from ClinVar PMID:28492532
- GATA1: IAGP from ClinVar; IAGP from ClinVar PMID:25741868; IAGP from ClinVar PMID:28492532
- NDE1: IAGP from ClinVar; IAGP from ClinVar PMID:25741868; IAGP from ClinVar PMID:28492532
- GRIK2: IAGP from ClinVar; IAGP from ClinVar PMID:25741868; IAGP from ClinVar PMID:26350204
- RBBP8: IAGP from ClinVar; IAGP from ClinVar PMID:25741868; IAGP from ClinVar PMID:28492532
- F8: IAGP from ClinVar; IAGP from ClinVar PMID:19302446; IAGP from ClinVar PMID:19473423; 3 more
- SGPL1: IAGP from ClinVar; IAGP from ClinVar PMID:25741868; IAGP from ClinVar PMID:25954003
- ATAD3A: IAGP from ClinVar; IAGP from ClinVar PMID:25741868; IAGP from ClinVar PMID:33023636
- CRYBA4 (crystallin beta A4): IAGP from ClinVar; IAGP from ClinVar PMID:28492532
- DNMT3A: IAGP from ClinVar; IAGP from ClinVar PMID:11836534; IAGP from ClinVar PMID:23849776; 6 more
- PADI3: IAGP from ClinVar; IAGP from ClinVar PMID:25741868
- SLC25A26: IAGP from ClinVar; IAGP from ClinVar PMID:25741868; IAGP from ClinVar PMID:26522469; 1 more
- ASCC1: IAGP from ClinVar; IAGP from ClinVar PMID:25741868; IAGP from ClinVar PMID:28492532
- FAR1: IAGP from ClinVar; IAGP from ClinVar PMID:28492532
- POGZ: IAGP from ClinVar; IAGP from ClinVar PMID:20562864; IAGP from ClinVar PMID:21518873; 5 more
- CARD9: IAGP from ClinVar; IAGP from ClinVar PMID:25741868; IAGP from ClinVar PMID:28492532
- ARV1 (ARV1 fatty acid homeostasis modulator): IAGP from ClinVar; IAGP from ClinVar PMID:25741868
- CLCN1: IAGP from ClinVar; IAGP from ClinVar PMID:23810313; IAGP from ClinVar PMID:25741868; 1 more
- NHS: IAGP from ClinVar; IAGP from ClinVar PMID:14564667; IAGP from ClinVar PMID:25741868; 1 more
- C6: IAGP from ClinVar; IAGP from ClinVar PMID:28492532
- NFKBIA: IAGP from ClinVar; IAGP from ClinVar PMID:28492532
- ACTG1: IAGP from ClinVar; IAGP from ClinVar PMID:13680526; IAGP from ClinVar PMID:24033266; 1 more
- FMO3 (flavin containing dimethylaniline monoxygenase 3): IAGP from ClinVar; IAGP from ClinVar PMID:25741868; IAGP from ClinVar PMID:35853340
- SPEG: IAGP from ClinVar; IAGP from ClinVar PMID:25741868; IAGP from ClinVar PMID:28492532
- PCK1: IAGP from ClinVar; IAGP from ClinVar PMID:25741868; IAGP from ClinVar PMID:28492532
- STUB1: IAGP from ClinVar; IAGP from ClinVar PMID:24719489; IAGP from ClinVar PMID:25258038; 1 more
- SMO (smoothened, frizzled class receptor): IAGP from ClinVar; IAGP from ClinVar PMID:25741868
- CHN1: IAGP from ClinVar; IAGP from ClinVar PMID:18653847; IAGP from ClinVar PMID:21715346
- FLT4: IAGP from ClinVar; IAGP from ClinVar PMID:10835628; IAGP from ClinVar PMID:19002718; 2 more
- NLRP3: IAGP from ClinVar; IAGP from ClinVar PMID:21058222; IAGP from ClinVar PMID:21109514; 4 more
- BCL11B: IAGP from ClinVar; IAGP from ClinVar PMID:19344873; IAGP from ClinVar PMID:25741868; 2 more
- MLYCD: IAGP from ClinVar; IAGP from ClinVar PMID:25741868; IAGP from ClinVar PMID:28492532
- SYT1: IAGP from ClinVar; IAGP from ClinVar PMID:15456828
- PPM1D: IAGP from ClinVar; IAGP from ClinVar PMID:25741868; IAGP from ClinVar PMID:27479843; 4 more
- EPHA2: IAGP from ClinVar; IAGP from ClinVar PMID:19306328; IAGP from ClinVar PMID:25741868; 1 more
- TSFM: IAGP from ClinVar; IAGP from ClinVar PMID:28492532
- DPYS: IAGP from ClinVar; IAGP from ClinVar PMID:28492532
- PPFIBP1: IAGP from ClinVar; IAGP from ClinVar PMID:25741868
- DNAJB6 (DnaJ heat shock protein family (Hsp40) member B6): IAGP from ClinVar; IAGP from ClinVar PMID:25741868; IAGP from ClinVar PMID:28492532
- CEL: IAGP from ClinVar; IAGP from ClinVar PMID:25741868
- FGFR2: IAGP from ClinVar; IAGP from ClinVar PMID:10067911; IAGP from ClinVar PMID:11121055; 5 more
- NHEJ1: IAGP from ClinVar; IAGP from ClinVar PMID:28492532
- ATP8A2: IAGP from ClinVar; IAGP from ClinVar PMID:28492532
- MAOA: IAGP from ClinVar; IAGP from ClinVar PMID:25741868; IAGP from ClinVar PMID:25954003; 1 more
- KRT1: IAGP from ClinVar; IAGP from ClinVar PMID:25741868; IAGP from ClinVar PMID:28492532
- SETX: IAGP from ClinVar; IAGP from ClinVar PMID:17159128; IAGP from ClinVar PMID:25174650; 5 more
- TELO2: IAGP from ClinVar; IAGP from ClinVar PMID:17576681; IAGP from ClinVar PMID:25741868; 1 more
- GPT2: IAGP from ClinVar; IAGP from ClinVar PMID:25741868
- PPP1R15B: IAGP from ClinVar; IAGP from ClinVar PMID:28492532
- RSPO1: IAGP from ClinVar; IAGP from ClinVar PMID:28492532
- ANLN (anillin, actin binding protein): IAGP from ClinVar PMID:28106320
- RBFOX2: IAGP from ClinVar; IAGP from ClinVar PMID:28492532
- SMARCAL1: IAGP from ClinVar; IAGP from ClinVar PMID:25741868; IAGP from ClinVar PMID:28117080; 1 more
- ARID1A (AT-rich interaction domain 1A): IAGP from ClinVar; IAGP from ClinVar PMID:22009941; IAGP from ClinVar PMID:25741868; 2 more
- PIGK: IAGP from ClinVar; IAGP from ClinVar PMID:25741868
- SFRP4: IAGP from ClinVar; IAGP from ClinVar PMID:28492532
- HNRNPK: IAGP from ClinVar; IAGP from ClinVar PMID:28492532; IAGP from ClinVar PMID:36130591
- SEC63: IAGP from ClinVar; IAGP from ClinVar PMID:20095989; IAGP from ClinVar PMID:25741868; 1 more
- CYP4V2: IAGP from ClinVar; IAGP from ClinVar PMID:28492532
- PEX1: IAGP from ClinVar; IAGP from ClinVar PMID:10447258; IAGP from ClinVar PMID:19105186; 3 more
- GLS: IAGP from ClinVar; IAGP from ClinVar PMID:33057194
- THOC2: IAGP from ClinVar; IAGP from ClinVar PMID:25741868
- SLC35D1: IAGP from ClinVar; IAGP from ClinVar PMID:25741868; IAGP from ClinVar PMID:28492532
- TUBGCP6: IAGP from ClinVar; IAGP from ClinVar PMID:25741868; IAGP from ClinVar PMID:27660388; 1 more
- ATP6AP2: IAGP from ClinVar; IAGP from ClinVar PMID:25741868; IAGP from ClinVar PMID:28492532
- SNX27: IAGP from ClinVar; IAGP from ClinVar PMID:28492532
- MTRR: IAGP from ClinVar; IAGP from ClinVar PMID:25741868; IAGP from ClinVar PMID:28492532
- HPS5: IAGP from ClinVar; IAGP from ClinVar PMID:25741868; IAGP from ClinVar PMID:28492532
- LTBP4: IAGP from ClinVar; IAGP from ClinVar PMID:25741868; IAGP from ClinVar PMID:28492532
- KIF5A: IAGP from ClinVar; IAGP from ClinVar PMID:25741868; IAGP from ClinVar PMID:26467025; 1 more
- CSTB (cystatin B): IAGP from ClinVar; IAGP from ClinVar PMID:15483648; IAGP from ClinVar PMID:17217964; 3 more
- TAF1: IAGP from ClinVar; IAGP from ClinVar PMID:25741868; IAGP from ClinVar PMID:28492532
- CFHR5: IAGP from ClinVar; IAGP from ClinVar PMID:25741868; IAGP from ClinVar PMID:26825529; 1 more
- PMVK: IAGP from ClinVar; IAGP from ClinVar PMID:25741868
- LETM1: IAGP from ClinVar; IAGP from ClinVar PMID:28492532
- CDKL5: IAGP from ClinVar; IAGP from ClinVar PMID:16611748; IAGP from ClinVar PMID:18414213; 7 more
- SYNE1: IAGP from ClinVar; IAGP from ClinVar PMID:19542096; IAGP from ClinVar PMID:23555315; 3 more
- DZIP1L (DAZ interacting zinc finger protein 1 like): IAGP from ClinVar; IAGP from ClinVar PMID:25741868; IAGP from ClinVar PMID:28492532
- TFAP2B: IAGP from ClinVar; IAGP from ClinVar PMID:15684060; IAGP from ClinVar PMID:28492532
- KRAS: IAGP from ClinVar; IAGP from ClinVar PMID:26854235
- DCHS1: IAGP from ClinVar; IAGP from ClinVar PMID:25741868; IAGP from ClinVar PMID:26258302; 1 more
- RALGAPA1: IAGP from ClinVar; IAGP from ClinVar PMID:25741868
- SKIC3: IAGP from ClinVar; IAGP from ClinVar PMID:28492532
- TGFBI: IAGP from ClinVar; IAGP from ClinVar PMID:10328397; IAGP from ClinVar PMID:28492532
- CTR9: IAGP from ClinVar; IAGP from ClinVar PMID:28492532; IAGP from ClinVar PMID:35499524
- GSN: IAGP from ClinVar; IAGP from ClinVar PMID:25741868; IAGP from ClinVar PMID:28492532
- GNAI3: IAGP from ClinVar; IAGP from ClinVar PMID:28492532
- GJB2: IAGP from ClinVar; IAGP from ClinVar PMID:10049954; IAGP from ClinVar PMID:10204859; 5 more
- RAB3GAP1: IAGP from ClinVar; IAGP from ClinVar PMID:18414213; IAGP from ClinVar PMID:20512159; 3 more
- USP53: IAGP from ClinVar; IAGP from ClinVar PMID:28492532
- WNT5A: IAGP from ClinVar; IAGP from ClinVar PMID:25741868; IAGP from ClinVar PMID:28492532
- SCN2A: IAGP from ClinVar; IAGP from ClinVar PMID:11371648; IAGP from ClinVar PMID:12620097; 17 more
- COL27A1 (collagen type XXVII alpha 1 chain): IAGP from ClinVar; IAGP from ClinVar PMID:24986830; IAGP from ClinVar PMID:25741868; 1 more
- SFTPC: IAGP from ClinVar PMID:22308375; ISO PMID:15790974
- DOCK2: IAGP from ClinVar; IAGP from ClinVar PMID:24825865; IAGP from ClinVar PMID:25741868; 1 more
- NSD1: IAGP from ClinVar; IAGP from ClinVar PMID:11226167; IAGP from ClinVar PMID:12464997; 8 more
- NBEAL2 (neurobeachin like 2): IAGP from ClinVar; IAGP from ClinVar PMID:25741868; IAGP from ClinVar PMID:28492532
- LGI4: IAGP from ClinVar; IAGP from ClinVar PMID:25741868
- NALCN: IAGP from ClinVar; IAGP from ClinVar PMID:17576681; IAGP from ClinVar PMID:23749988; 4 more
- SGCB: IAGP from ClinVar; IAGP from ClinVar PMID:28492532
- MED25: IAGP from ClinVar; IAGP from ClinVar PMID:25741868; IAGP from ClinVar PMID:28492532
- ACTA1: IAGP from ClinVar; IAGP from ClinVar PMID:12921789; IAGP from ClinVar PMID:25741868; 1 more
- PACS2: IAGP from ClinVar; IAGP from ClinVar PMID:16199547; IAGP from ClinVar PMID:25741868; 1 more
- LMAN1: IAGP from ClinVar; IAGP from ClinVar PMID:25741868
- NDUFS8: IAGP from ClinVar; IAGP from ClinVar PMID:25741868; IAGP from ClinVar PMID:28492532
- FAT1: IAGP from ClinVar; IAGP from ClinVar PMID:25741868; IAGP from ClinVar PMID:28492532
- AFF3: IAGP from ClinVar; IAGP from ClinVar PMID:25741868
- PLEC: IAGP from ClinVar; IAGP from ClinVar PMID:24033266; IAGP from ClinVar PMID:25741868; 2 more
- SNAPC4: IAGP from ClinVar; IAGP from ClinVar PMID:28492532
- PNKP: IAGP from ClinVar; IAGP from ClinVar PMID:10446192; IAGP from ClinVar PMID:15749016; 6 more
- B4GALNT1: IAGP from ClinVar; IAGP from ClinVar PMID:25741868; IAGP from ClinVar PMID:28492532
- TMCO1: IAGP from ClinVar; IAGP from ClinVar PMID:28492532
- HOXD13: IAGP from ClinVar; IAGP from ClinVar PMID:12649808; IAGP from ClinVar PMID:22233338; 2 more
- ERCC6: IAGP from ClinVar; IAGP from ClinVar PMID:18414213; IAGP from ClinVar PMID:18628313; 2 more
- WNK4: IAGP from ClinVar; IAGP from ClinVar PMID:25741868; IAGP from ClinVar PMID:28492532
- BICD2: IAGP from ClinVar; IAGP from ClinVar PMID:17576681; IAGP from ClinVar PMID:23664120; 5 more
- BBS4: IAGP from ClinVar; IAGP from ClinVar PMID:25741868
- MTTP: IAGP from ClinVar; IAGP from ClinVar PMID:25741868; IAGP from ClinVar PMID:28492532
- ACD: IAGP from ClinVar; IAGP from ClinVar PMID:25741868; IAGP from ClinVar PMID:28492532
- ZEB1 (zinc finger E-box binding homeobox 1): IAGP from ClinVar; IAGP from ClinVar PMID:16252232; IAGP from ClinVar PMID:28492532
- NDUFS3: IAGP from ClinVar; IAGP from ClinVar PMID:28492532
- CHRNE: IAGP from ClinVar; IAGP from ClinVar PMID:25741868
- KCNK3: IAGP from ClinVar; IAGP from ClinVar PMID:28492532
- KCNC1: IAGP from ClinVar; IAGP from ClinVar PMID:25401298; IAGP from ClinVar PMID:25741868; 1 more
- RYR3 (ryanodine receptor 3): IAGP from ClinVar; IAGP from ClinVar PMID:10664581; IAGP from ClinVar PMID:28492532
- OTX2 (orthodenticle homeobox 2): IAGP from ClinVar; IAGP from ClinVar PMID:15846561; IAGP from ClinVar PMID:28492532
- NLRC4: IAGP from ClinVar; IAGP from ClinVar PMID:28492532
- NECTIN4 (nectin cell adhesion molecule 4): IAGP from ClinVar; IAGP from ClinVar PMID:28492532
- TEAD1 (TEA domain transcription factor 1): IAGP from ClinVar; IAGP from ClinVar PMID:28492532
- NLGN4X (neuroligin 4 X-linked): IAGP from ClinVar; IAGP from ClinVar PMID:18093521; IAGP from ClinVar PMID:25741868; 1 more
- ESCO2: IAGP from ClinVar; IAGP from ClinVar PMID:15821733; IAGP from ClinVar PMID:25741868; 1 more
- CDC42: IAGP from ClinVar; IAGP from ClinVar PMID:25741868
- KIAA1549: IAGP from ClinVar; IAGP from ClinVar PMID:28492532
- PLAA: IAGP from ClinVar; IAGP from ClinVar PMID:16199547; IAGP from ClinVar PMID:25741868; 1 more
- PDSS2: IAGP from ClinVar; IAGP from ClinVar PMID:25741868; IAGP from ClinVar PMID:28492532
- DCAF17: IAGP from ClinVar; IAGP from ClinVar PMID:25741868; IAGP from ClinVar PMID:28492532
- CDH3: IAGP from ClinVar; IAGP from ClinVar PMID:25741868; IAGP from ClinVar PMID:28492532
- TMEM63A: IAGP from ClinVar; IAGP from ClinVar PMID:25741868
- FLAD1: IAGP from ClinVar; IAGP from ClinVar PMID:25741868; IAGP from ClinVar PMID:28492532
- ASS1 (argininosuccinate synthase 1): IAGP from ClinVar; IAGP from ClinVar PMID:18925679; IAGP from ClinVar PMID:25741868; 1 more
- BSND: IAGP from ClinVar; IAGP from ClinVar PMID:24033266; IAGP from ClinVar PMID:25741868; 1 more
- DLAT: IAGP from ClinVar; IAGP from ClinVar PMID:25741868; IAGP from ClinVar PMID:28492532
- KRT17: IAGP from ClinVar; IAGP from ClinVar PMID:11809119
- NPRL3: IAGP from ClinVar; IAGP from ClinVar PMID:16199547; IAGP from ClinVar PMID:17576681; 2 more
- SMARCD2: IAGP from ClinVar; IAGP from ClinVar PMID:28492532
- TUBGCP4: IAGP from ClinVar; IAGP from ClinVar PMID:28492532
- SMAD2: IAGP from ClinVar; IAGP from ClinVar PMID:28492532
- ZFP57: IAGP from ClinVar; IAGP from ClinVar PMID:25741868; IAGP from ClinVar PMID:28492532
- ACVR1: IAGP from ClinVar; IAGP from ClinVar PMID:19085907; IAGP from ClinVar PMID:28492532
- FYCO1: IAGP from ClinVar; IAGP from ClinVar PMID:25741868; IAGP from ClinVar PMID:28492532
- MSL3: IAGP from ClinVar; IAGP from ClinVar PMID:16227571; IAGP from ClinVar PMID:25741868
- RLIM: IAGP from ClinVar; IAGP from ClinVar PMID:25644381; IAGP from ClinVar PMID:25735484; 2 more
- C19orf12: IAGP from ClinVar; IAGP from ClinVar PMID:20039086; IAGP from ClinVar PMID:28492532
- CHD3: IAGP from ClinVar; IAGP from ClinVar PMID:15988005; IAGP from ClinVar PMID:25741868; 3 more
- FBXW7: IAGP from ClinVar; IAGP from ClinVar PMID:25741868; IAGP from ClinVar PMID:28492532
- FERMT1: IAGP from ClinVar; IAGP from ClinVar PMID:28492532
- PDE4D: IAGP from ClinVar; IAGP from ClinVar PMID:25741868; IAGP from ClinVar PMID:28492532
- GRIN2D: IAGP from ClinVar; IAGP from ClinVar PMID:11854433; IAGP from ClinVar PMID:15970596; 2 more
- ADCY1: IAGP from ClinVar; IAGP from ClinVar PMID:25741868; IAGP from ClinVar PMID:28492532
- HEXB: IAGP from ClinVar; IAGP from ClinVar PMID:19595619; IAGP from ClinVar PMID:28492532
- DNAJB11 (DnaJ heat shock protein family (Hsp40) member B11): IAGP from ClinVar; IAGP from ClinVar PMID:25741868; IAGP from ClinVar PMID:28492532
- WDFY3: IAGP from ClinVar; IAGP from ClinVar PMID:25741868; IAGP from ClinVar PMID:27824329; 1 more
- CLCNKA: IAGP from ClinVar; IAGP from ClinVar PMID:25741868
- HOMER2: IAGP from ClinVar; IAGP from ClinVar PMID:25741868; IAGP from ClinVar PMID:28492532
- MALT1 (MALT1 paracaspase): IAGP from ClinVar; IAGP from ClinVar PMID:25741868
- VDR: EXP from CTD PMID:17451081; IAGP from ClinVar; IAGP from ClinVar PMID:25741868; 1 more
- HMGCL: IAGP from ClinVar; IAGP from ClinVar PMID:25741868; IAGP from ClinVar PMID:28492532
- SNRNP200: IAGP from ClinVar; IAGP from ClinVar PMID:19878916; IAGP from ClinVar PMID:28492532
- YWHAG: IAGP from ClinVar; IAGP from ClinVar PMID:25741868
- OTOGL: IAGP from ClinVar; IAGP from ClinVar PMID:16199547; IAGP from ClinVar PMID:23122586; 3 more
- GAD1: IAGP from ClinVar; IAGP from ClinVar PMID:25741868; IAGP from ClinVar PMID:28492532
- USP7: IAGP from ClinVar; IAGP from ClinVar PMID:16199547; IAGP from ClinVar PMID:28492532
- DDX3X: IAGP from ClinVar; IAGP from ClinVar PMID:12535527; IAGP from ClinVar PMID:17631897; 9 more
- SLC2A1: IAGP from ClinVar; IAGP from ClinVar PMID:10980529; IAGP from ClinVar PMID:16217704; 14 more
- TIMM50: IAGP from ClinVar; IAGP from ClinVar PMID:28492532
- NOTCH1: IAGP from ClinVar; IAGP from ClinVar PMID:18660822
- ELMO2: IAGP from ClinVar; IAGP from ClinVar PMID:25741868
- DPAGT1: IAGP from ClinVar; IAGP from ClinVar PMID:22742743; IAGP from ClinVar PMID:25741868; 1 more
- COL4A3: IAGP from ClinVar; IAGP from ClinVar PMID:12028435; IAGP from ClinVar PMID:25741868; 1 more
- STX3: IAGP from ClinVar; IAGP from ClinVar PMID:28492532
- VAC14 (VAC14 component of PIKFYVE complex): IAGP from ClinVar; IAGP from ClinVar PMID:25741868; IAGP from ClinVar PMID:28492532
- GJB1: IAGP from ClinVar; IAGP from ClinVar PMID:10093067; IAGP from ClinVar PMID:10234007; 7 more
- ZFPM2: IAGP from ClinVar; IAGP from ClinVar PMID:25741868; IAGP from ClinVar PMID:28492532
- COL11A2 (collagen type XI alpha 2 chain): IAGP from ClinVar; IAGP from ClinVar PMID:15372529; IAGP from ClinVar PMID:24033266; 3 more
- TTLL5: IAGP from ClinVar; IAGP from ClinVar PMID:28492532
- PGM1: IAGP from ClinVar; IAGP from ClinVar PMID:19625727; IAGP from ClinVar PMID:27206562; 1 more
- CDH23: IAGP from ClinVar; IAGP from ClinVar PMID:11090341; IAGP from ClinVar PMID:12075507; 4 more
- AIRE: IAGP from ClinVar; IAGP from ClinVar PMID:10677297; IAGP from ClinVar PMID:25741868; 1 more
- JAM3: IAGP from ClinVar; IAGP from ClinVar PMID:28492532
- LAMA1: IAGP from ClinVar; IAGP from ClinVar PMID:25741868; IAGP from ClinVar PMID:28492532; 2 more
- METTL23: IAGP from ClinVar; IAGP from ClinVar PMID:25741868
- HPS1: IAGP from ClinVar; IAGP from ClinVar PMID:25741868; IAGP from ClinVar PMID:28492532
- ROBO3: IAGP from ClinVar; IAGP from ClinVar PMID:25741868
- TGFBR2: IAGP from ClinVar PMID:15731757
- LIM2: IAGP from ClinVar; IAGP from ClinVar PMID:28492532
- GJA1: IAGP from ClinVar; IAGP from ClinVar PMID:17509830; IAGP from ClinVar PMID:25741868; 1 more
- ADPRS: IAGP from ClinVar; IAGP from ClinVar PMID:25741868; IAGP from ClinVar PMID:30401461
- SOX18: IAGP from ClinVar; IAGP from ClinVar PMID:25741868; IAGP from ClinVar PMID:28492532
- FGB: IAGP from ClinVar; IAGP from ClinVar PMID:28492532
- CRYBB2: IAGP from ClinVar; IAGP from ClinVar PMID:23389822; IAGP from ClinVar PMID:25741868; 1 more
- TBX18: IAGP from ClinVar; IAGP from ClinVar PMID:25741868; IAGP from ClinVar PMID:28492532
- AIMP2: IAGP from ClinVar; IAGP from ClinVar PMID:25741868; IAGP from ClinVar PMID:28492532
- FANCB: IAGP from ClinVar; IAGP from ClinVar PMID:25741868; IAGP from ClinVar PMID:28492532
- ACO2 (aconitase 2): IAGP from ClinVar; IAGP from ClinVar PMID:28492532
- ARSA: IAGP from ClinVar; IAGP from ClinVar PMID:25741868; IAGP from ClinVar PMID:28492532
- CTSA: IAGP from ClinVar; IAGP from ClinVar PMID:28492532
- ETHE1: IAGP from ClinVar; IAGP from ClinVar PMID:25741868
- MECOM (MDS1 and EVI1 complex locus): IAGP from ClinVar; IAGP from ClinVar PMID:25741868; IAGP from ClinVar PMID:28492532
- ZNF148: IAGP from ClinVar; IAGP from ClinVar PMID:27964749
- CADM3: IAGP from ClinVar; IAGP from ClinVar PMID:28492532
- IRF6: IAGP from ClinVar; IAGP from ClinVar PMID:12219090; IAGP from ClinVar PMID:23154523; 1 more
- CTSD: IAGP from ClinVar; IAGP from ClinVar PMID:18762956; IAGP from ClinVar PMID:25741868; 1 more
- SPR: IAGP from ClinVar; IAGP from ClinVar PMID:25741868; IAGP from ClinVar PMID:28492532
- WDR11: IAGP from ClinVar; IAGP from ClinVar PMID:25741868; IAGP from ClinVar PMID:28492532
- CAMK2A: IAGP from ClinVar; IAGP from ClinVar PMID:25741868; IAGP from ClinVar PMID:28135719
- MOCS1 (molybdenum cofactor synthesis 1): IAGP from ClinVar; IAGP from ClinVar PMID:17576681; IAGP from ClinVar PMID:25741868; 1 more
- MYO9A: IAGP from ClinVar; IAGP from ClinVar PMID:25741868
- PPP2R5D: IAGP from ClinVar; IAGP from ClinVar PMID:19344873; IAGP from ClinVar PMID:25741868; 1 more
- HOGA1: IAGP from ClinVar; IAGP from ClinVar PMID:25741868
- ELAC2: IAGP from ClinVar; IAGP from ClinVar PMID:17576681; IAGP from ClinVar PMID:23849775; 4 more
- NBAS: IAGP from ClinVar; IAGP from ClinVar PMID:25741868; IAGP from ClinVar PMID:28492532
- IGHMBP2: IAGP from ClinVar; IAGP from ClinVar PMID:11528396; IAGP from ClinVar PMID:14506069; 6 more
